Organism: Xenopus laevis
Source: Alliance of Genome Resources disease annotations
Evidence codes: IEA electronic annotation

Associated genes (2):
- ccn6.L (cellular communication network factor 6 L homeolog): implicated via orthology, IEA based on CCN6 (Hsa)
- ccn6.S (cellular communication network factor 6 S homeolog): implicated via orthology, IEA based on CCN6 (Hsa)

Disease: progressive pseudorheumatoid arthropathy of childhood
A osteochondrodysplasia characterized by autosomal recessive inheritance with typical onset around 3 years of age, progressive severe degenerative joint disease, platyspondyly, epiphyseal enlargement but absence of inflammatory joint disease that has material basis in homozygous or compound heterozygous mutation in the CHST3 gene on chromosome 10q22.
Identifier: DOID:0090004
Synonyms: CCN6-RELATED CONDITION; PPAC; PPD; progressive pseudorheumatoid dysplasia; SEDT-PA; spondyloepiphyseal dysplasia tarda-progressive arthropathy syndrome
Parent terms: is a autosomal recessive disease; is a osteochondrodysplasia; is a arthropathy
